Organism: Homo sapiens
Source: Harmonizome dataset DisGeNET Gene-Disease Associations
Set type: disease
Association: gene-disease associations curated from genetic association studies
Measurement: genetic association by data aggregation from genome-wide association and other genetic association studies

Genes (13):
CAMKMT, CCDC174, CFTR, CTBP1, CYCS, EBF3, HLCS, NALCN, PPM1B, PREPL, SLC3A1, TBCK, UNC80

Gene set: Hypotonia
Link: https://www.disgenet.org/browser/0/1/0/C0860006
